Organism: Gallus gallus
Source: Gene Ontology annotations
Aspect: biological process
Evidence codes: IEA electronic annotation

Genes annotated directly (2):
- CRB2 (crumbs 2, cell polarity complex component): involved in, IEA
- SLC9A3R1 (SLC9A3 regulator 1): involved in, IEA

GO term: maintenance of epithelial cell apical/basal polarity
The maintenance of the apicobasal polarity of an epithelial cell.
Identifier: GO:0045199
Parent terms: is a maintenance of apical/basal cell polarity; is a establishment or maintenance of epithelial cell apical/basal polarity
